Transcription factor: HSFY2 (heat shock transcription factor Y-linked 2)
Species: Homo sapiens
Database: ChEA3 tissue library, innate immunity
Content: genes co-expressed with the factor in samples of this tissue

Co-expressed genes (300):
AC005351.1 PRR18 SPATA19 FMO11P CLUHP5 OR5D2P SERBP1P4 RP11-321E2.8 SPANXN1 OR51D1 CFHR4 FAM47B REXO1L8P NEK4P3 RP11-78E6.1 RP11-1113C11.2 PROS2P RBMY2GP VN1R48P RP11-550A9.1 MTCYBP20 OR5B17 OR4G3P RP4-639J15.2 OR10H5
RP11-450H5.4 CALML5 PPP1R26P5 OR4F4 RP11-81B23.1 RP11-515C16.7 SPATA31A5 CDY20P OR6C70 RP11-627K11.5 ACTL9 KRT18P36 RP11-693I21.1 OR11I1P FRG2GP SCGB2A2 RP11-453N3.1 MTND5P33 OR5F1 RP11-728L1.1 RP11-326A19.2 SMCO4P1 OR6M3P NEBL RP4-608O15.4
TRGV11 OR5D18 RP11-814M22.2 CETN1 RP11-435I3.1 TUBBP11 RP11-273P3.1 AC090283.3 IGHV3-37 DEFB113 CCDC34P1 SGO1P2 OR5T3 CUL4AP1 OR5BN2P EXOGP1 DEFB134 RP11-485B17.10 PDCL3P1 RPL32P14 TUBB8P2 TRIM53CP RP11-109F19.1 RP11-75A9.1 SPINT4
RP11-281B1.2 GFRA4 OR2AI1P RP11-160C18.5 RP11-684B20.1 RP11-702C7.1 PRELID3BP7 RP11-373N24.2 MTND4P28 OR7E91P TSPY23P MTND6P24 OBP2B RP5-1059H15.1 ECM1P1 DUX4L28 CDY15P TRAPPC2P4 OR5P4P RP11-710N8.3 SERPINA15P RP11-278L15.3 CTD-2022H16.1 CTD-2537L20.1 MUC22
OR55B1P PPP6R2P1 RP11-572H4.1 OR2J3 RP11-736G13.2 OR6M2P CU104787.1 RPL23AP22 OR5BE1P OR5T2 AC087762.1 OR2AJ1 RPSAP2 RPS3AP17 RP11-66N5.2 RP3-450M14.1 DEFB118 RP11-758I14.2 USP17L1 DRD3 TSEN2P1 OR10G8 AC006548.26 TAB3P1 REG1B
RARRES2P9 TAAR3P RP11-60C6.6 RP11-138A23.1 AC009238.8 RP11-597K23.1 SNRPGP17 PANX3 CCNL2P1 RP5-1014O16.1 AC004004.2 LLNLR-276E7.1 TSPY3 OR52B1P CTD-3051L14.13 TAS2R39 CH17-60O17.6 HMGN1P11 DRD1 AC010468.3 RP11-537H15.4 KRTAP13-2 RP11-500G9.1 RPS29P2 RP11-344G13.2
CYP46A4P OR51N1P RP11-356I18.1 MAGEC2 HMGB3P12 PRPF19P1 RP11-72M10.2 SUMO2P2 CCDC63 TERF1P4 TFAP2D RP11-529A4.9 RP11-681L4.2 PHF2P2 RAB9AP2 TMEM248P1 NPM1P2 CBX3P8 RP11-285M22.2 RETNLB OR52A4P RP11-404G16.2 UGT2A2 OR4C13 VDAC2P1
ARF4P2 MTCO3P16 AC087499.7 TUBBP9 OR5M10 ATP4A SCNN1B RP11-633G11.1 AFG3L2P1 WI2-2221J1.1 AFM SMIM21 OR8U8 GGTLC2 RP11-456N14.6 TBX22 OR7C2 CTD-2319I12.3 RP11-486O13.5 GPS2P2 HMGB3P26 KRT18P13 CTD-2522B17.8 AE000661.36 OR52R1
AC010141.1 FRG2EP KRT17P4 IRX1P1 TUBA3C SQSTM1P1 RPS26P30 ANGPTL5 ACTR3BP2 OFD1P12Y AC013442.1 RP11-310K10.1 RPL31P49 FAM120C OR4G1P TCP11X2 MTND2P22 OR6C3 SNX18P2 ZNF859P EIF4BP9 OPTC KYNUP3 SPRR4 DNAJA1P4
RP11-1281K21.3 SCGB1D4 RP11-340I6.5 AP002414.1 RP11-360K13.2 RP11-58H15.3 RP11-323C15.1 OR4R3P TRIM42 RP11-140C5.3 AP001187.11 STK33P1 RP11-618M23.1 USP9YP31 RP11-1281K21.9 ANKDD1B RP11-158C21.3 RP11-953B20.2 KNCN PGR IGHV1OR15-9 KIF18BP1 LCE3D CCND3P1 LL22NC03-84E4.11
THAP12P8 CYP4F30P CASP3P1 RPL23AP86 RP3-347M6.2 OR7E156P FBXL21P RP11-726G23.8 RP11-411G7.2 OR13C6P USP17L24 USP17L25 USP17L26 RBM11P1 RP11-25D10.2 WFIKKN1 RP11-146F11.4 AE000660.4 RP11-582E3.5 ABCA4 ZNF736P11Y AC026954.6 RP11-560L11.1 LL0XNC01-16G2.1 AC010655.1
UBE2Q2P4Y UBE2Q2P5Y ADAM7 CYP2AC1P RP11-27G13.5 DPRXP5 KRTAP8-1 OR4F8P TMEM74 RP11-500K19.2 RP5-945F2.1 OFD1P2Y HNF4GP1 RP11-787P24.4 MTND2P7 AL050303.11 RP11-702C7.2 RP11-707M1.1 CERS3 SLC12A1 DEFB127 KRT8P35 RP11-467P22.5 SLC5A7 RPS28P1
